PD173952
Homo sapiens, DSigDB

Evidence: Therapeutic Target Database

Inhibitor (5):
- FGFR1 (fibroblast growth factor receptor 1)
- LCK (LCK proto-oncogene, Src family tyrosine kinase)
- PDGFRA (platelet derived growth factor receptor alpha)
- PDGFRB (platelet derived growth factor receptor beta)
- SRC (SRC proto-oncogene, non-receptor tyrosine kinase)
